# 3'-5'-RNA exonuclease activity

Organism: Homo sapiens
Source: Harmonizome dataset GO Molecular Function Annotations 2023
Set type: molecular function
Association: gene-molecular function associations from curated gene annotations
Measurement: association by literature curation

Catalysis of the sequential cleavage of mononucleotides from a free 3' terminus of an RNA molecule. (Gene Ontology, GO_0000175)

Genes (35):
- CNOT6 (CCR4-NOT transcription complex subunit 6)
- POLRMT (RNA polymerase mitochondrial)
- CNOT1 (CCR4-NOT transcription complex subunit 1)
- NOCT (nocturnin)
- ANGEL2 (angel homolog 2)
- XRN2 (5'-3' exoribonuclease 2)
- PNLDC1 (PARN like ribonuclease domain containing exonuclease 1)
- TOE1 (target of EGR1, exonuclease)
- EXOSC3 (exosome component 3)
- USB1 (U6 snRNA biogenesis phosphodiesterase 1)
- ERI2 (ERI1 exoribonuclease family member 2)
- ANGEL1 (angel homolog 1)
- EXOSC10 (exosome component 10)
- ERI3 (ERI1 exoribonuclease family member 3)
- DIS3L (DIS3 like exosome 3'-5' exoribonuclease)
- ERI1 (exoribonuclease 1)
- CNOT2 (CCR4-NOT transcription complex subunit 2)
- NLRP6 (NLR family pyrin domain containing 6)
- DIS3L2 (DIS3 like 3'-5' exoribonuclease 2)
- PAN2 (poly(A) specific ribonuclease subunit PAN2)
- CNOT6L (CCR4-NOT transcription complex subunit 6 like)
- PARN (poly(A)-specific ribonuclease)
- EXOSC5 (exosome component 5)
- EXD2 (exonuclease 3'-5' domain containing 2)
- REXO2 (RNA exonuclease 2)
- EXOSC9 (exosome component 9)
- DIS3 (DIS3 exosome endoribonuclease and 3'-5' exoribonuclease)
- CNOT8 (CCR4-NOT transcription complex subunit 8)
- EXOSC7 (exosome component 7)
- ISG20 (interferon stimulated exonuclease gene 20)
- PDE12 (phosphodiesterase 12)
- PNPT1 (polyribonucleotide nucleotidyltransferase 1)
- EXOSC4 (exosome component 4)
- EXOSC2 (exosome component 2)
- CNOT7 (CCR4-NOT transcription complex subunit 7)

Link: http://amigo.geneontology.org/amigo/term/GO:0000175
